spliceosomal complex
Homo sapiens, miEAA, miRPathDB GO Cellular component mature

microRNAs (21):
- hsa-miR-15b-5p
- hsa-miR-16-5p
- hsa-miR-484
- hsa-miR-4261
- hsa-miR-649
- hsa-miR-193b-3p
- hsa-let-7c-3p
- hsa-miR-338-5p
- hsa-miR-92a-3p
- hsa-miR-877-3p
- hsa-miR-615-3p
- hsa-miR-744-5p
- hsa-miR-149-5p
- hsa-miR-1-3p
- hsa-miR-18a-3p
- hsa-miR-183-3p
- hsa-miR-4743-5p
- hsa-miR-331-3p
- hsa-miR-186-5p
- hsa-miR-580-5p
- hsa-miR-219a-2-3p
